Organism: Homo sapiens
Source: MSigDB 2026.2.Hs, Reactome pathways

Members (402):
AP2M1 PRPF19 DPM2 PDCD6IP CAMK2B RETREG1 H2BC6 PRCC AP2B1 GTF2F2 U2AF2 H4C16 PABPC1 U2AF1 CWC27 PIK3R1 UBA6 KPNA1 SRSF7 UBR4 PPIL4 CCAR1 BCAS2 H3C15 CHERP
CAMK2A H2BC5 SRSF3 PPIL1 GPC5 HNRNPH2 CWC25 CLU NEK2 C4B_2 PCBP2 POLR2L PPIE POLR2H H2AC1 H4C5 H3C8 H2BC4 CGAS CD209 APOA1 HNRNPA0 U2AF1L4 H3C12 TJP1
KPNA3 NFKBIB H2AC16 CWC22 FURIN AGRN EIF4E3 FUS PCBP1 POLR2C CWC15 DDX3X SNRPD1 WBP11 POLR2I AXL H3C6 EIF4G3 CRNKL1 HNRNPL TAOK1 EIF4G2 H3C1 PTBP1 SF3A2
NFKBIA FIP1L1 SRSF4 STT3A H3C13 H3C4 AQR DPM1 C4A H4C15 CLEC5A H2AC12 SNRPN SRRM2 DHX16 UBA52 NACA GAS6 KPNA2 PIK3C3 GPC4 H3C7 HSP90AA1 H4C3 H2AC6
TLR4 CLDN1 H3C10 RPTOR SNRPG SF3A3 CSTF1 POLR2F H2BC17 COG1 MBL2 PUF60 HNRNPF HSPA5 PPIL3 HNRNPR GPC2 GTF2F1 CPSF3 SRSF9 PDIA3 SNRPA1 SRSF5 GPC6 CDC5L
SNRPD3 DDX42 H2BC8 MAPRE3 SUGP1 SDC2 DNAJC10 STT3B IFIH1 RBM22 H3C3 CD300A EIF4G1 EMC4 HNRNPUL1 DNAJA2 AUP1 XRN1 PLRG1 UFD1 POLR2E H4C1 H2AC19 SNRPB2 GPC3
MAP1LC3B U2SURP TYRO3 SF3B6 PEX19 DAD1 NCBP1 SPCS2 POLR2K H2AC21 PHF5A SNRPB MTOR POLR2G STING1 TMEM258 CDC73 UBA5 H2BC3 PROS1 RPN2 PCF11 H4C12 DYNLT1 ELAVL2
H2BC12 DHX9 KDELR1 SCAP EFTUD2 H2BC18 TSG101 SEC11A RRBP1 SPCS1 H2AC4 SF3B3 RPSA HNRNPA1 SUN2 H2AC20 KPNA4 HNRNPA3 YBX1 RBM10 H2BC13 SF3A1 MERTK CLP1 RPN1
PRKG2 HNRNPM SF3B2 PQBP1 H4C8 RPS27A UBE2I CPSF6 HNRNPH1 TIMD4 RICTOR H4C6 VCP C4B PABPN1 RBMX PRPF6 H2BC11 RBM5 P4HA2 GBF1 PRKG1 H2AC13 HSPG2 F2
WDR33 SUMO1 NUCLEOLIN H2BC9 P4HB AP2A1 BUD31 SMNDC1 VIM NMT1 HAVCR1 GPC1 KPNB1 RTN3 SRSF11 DDX23 RIPK1 C1S SNRNP40 C4BPA CPSF7 RBM17 H2BC7 MAGT1 H4C2
SDC4 HNRNPC OSTC POLR2A DDX5 ELAVL1 SDC1 CSTF3 IPO7 CTR9 BECN1 XAB2 HSP90AB1 CPSF4 EIF4E EIF4A1 LYN SPCS3 SNRPE MRC1 CSTF2 H2BC14 P4HA1 P4HA3 H4C14
PRPF8 NCBP2 DHX38 KPNA5 EIF4A2 AP2S1 PML SRRM1 HNRNPA2B1 ISY1 AP2A2 SYMPK DHX15 ALYREF SF3B5 RNASEK ATL2 MAPKAP1 EXOC1 HYOU1 H2AC17 C1QA H2AC7 DDX46 CAMK2D
VTN UBC H4C9 TRIM25 UBA1 H2AC18 FASN UBB OST4 H3C11 H2AC15 H2AC25 HDLBP H4C13 XPO1 HNRNPD RTF1 SNRPF SNRPD2 H2BC15 HNRNPU MAVS SKIC8 ATG7 SNRNP200
EIF4A3 SRSF2 ACOT2 DDOST SDC3 H3C2 UBA7 CD2BP2 CANX LEO1 H2AC8 KPNA7 PPIL6 PAPOLA HNRNPK PRR5 CAMK2G H2AC14 POLR2B NPLOC4 SEC11C RPL18 HSPA1B UBA3 IKBKE
LY6E DNAJC8 H2AC11 NUDT21 PIK3R4 ATG14 CALR CD33 RNPS1 DNAJB11 DPM3 SF3B4 GRPEL1 C4BPB CTNNBL1 CTNNB1 H2BC26 SF3B1 DNAJC3 CPSF2 LY96 H2BC10 CD14 NRBP1 SNW1
SRSF1 TAL1 H4C4 POLR2D CPSF1 SRSF6 H2BC1 MMP9 TUSC3 BTF3 H4C11 H2BC21 MLST8 SRRT TXNL4A HSPA1A PAF1 DAXX BAG2 HSPA8 POLR2J CLINT1 GPKOW CDC40 STAT2
CSTF2T H3C14

Set: REACTOME_DENGUE_VIRUS_INFECTION
Dengue Virus Infection
Exact source: R-HSA-9839923
